# TG(20:2n6/24:1(15Z)/18:3(9Z,12Z,15Z))

Organism: Homo sapiens
Source: Harmonizome dataset HMDB Metabolites of Enzymes
Set type: metabolite
Association: protein-metabolite associations by manual literature curation
Measurement: association by literature curation

Genes (34):
APOA1, APOA4, APOA5, APOB, APOC3, APOE, CD36, CEL, CES1, CETP, CPT1A, CPT1B, CPT2, DGAT1, DGAT2, LIPA, LIPC, LIPE, LIPF, LIPG, LPL, MGLL, MOGAT1, MOGAT2, MOGAT3,
MTTP, P4HB, PLB1, PNLIP, PNLIPRP1, PNLIPRP2, PNPLA3, PNPLA4, SLC27A1

Link: http://www.hmdb.ca/metabolites/HMDB53452
